PMC6722943 F9
Homo sapiens, Enrichr library PFOCR Pathways 2023

Study: PMC6722943
Set type: genes read from a pathway figure of a published paper
Resource: https://pfocr.wikipathways.org/

Genes (11):
- ATM (ATM serine/threonine kinase)
- ATR (ATR checkpoint kinase)
- BID (BH3 interacting domain death agonist)
- CASP9 (caspase 9)
- CDK2 (cyclin dependent kinase 2)
- MDM2 (MDM2 proto-oncogene)
- MYC (MYC proto-oncogene, bHLH transcription factor)
- PERP (p53 apoptosis effector related to PMP22)
- PIGA (phosphatidylinositol glycan anchor biosynthesis class A)
- PTEN (phosphatase and tensin homolog)
- TSC2 (TSC complex subunit 2)
